Organism: Homo sapiens
Source: Harmonizome dataset HuGE Navigator Gene-Phenotype Associations
Set type: phenotype
Association: gene-phenotype associations by automated GWAS curation
Measurement: genetic association by text-mining

Genes (7):
- ACE (angiotensin I converting enzyme)
- AGT (angiotensinogen)
- AGTR1 (angiotensin II receptor type 1)
- NOS3 (nitric oxide synthase 3)
- NPPB (natriuretic peptide B)
- SCNN1B (sodium channel epithelial 1 subunit beta)
- SCNN1G (sodium channel epithelial 1 subunit gamma)

Gene list: Hypertension, Renovascular
